GO term: memory T cell proliferation
Species: Mus musculus
Database: Gene Ontology annotations
Description: The expansion of a memory T cell population by cell division.
Identifier: GO:0061485
Parent terms: is a T cell proliferation
Aspect: biological process
Evidence codes: ISO sequence orthology

Genes annotated directly (1):
- Dock8 (dedicator of cytokinesis 8): acts upstream of or within, ISO
